microRNA: cfa-miR-8904b
Species: Canis lupus familiaris
Database: miRDB v6.0
Method: targets predicted by MirTarget, scored from 50 to 100; a score above 80 is most likely real

Predicted targets, score 80 to 90 (96):
GRHL3 EOMES ERO1B SOCS2 KIAA0232 PPP3CA KALRN MAP2K3 PTBP2 APBB2 ATL1 PEG3 ZCCHC18 IL1RAPL1 SLC9A6 CHERP SRGN AUTS2 WTAP SMIM14 PTPA KCNT2 SEPTIN3 KLF5 SEMA5A
COL3A1 IQCH ORC1 MANEA APPBP2 MANSC4 MANSC1 GLCE RBM5 JPH1 ZNF274 TESK2 SMARCAD1 XPOT ELAVL2 ELOVL7 PRKAR1A TMEM60 SWSAP1 NADK2 DOCK5 SSH2 MAGEB4 GRIK2 TMEM81
KDM6A PTER UNC5C SGPP1 EPG5 ATXN1L BNC1 PDE7A FAM217B TMEM47 FZD3 TTC21B PPIG ATP8A2 SLC1A1 SNRPD3 SYNJ1 SFMBT1 WNT7A SRSF6 PAF1 CYP26B1 CCDC177 PKHD1 TACC1
CCDC28A ATP6V1F AMFR MMP16 NCOA7 UBQLN1 PDHB NPPC SEC31B TENT5A NUDT4 PARP4 ARMC10 RASGEF1B KLHL13 INTU CNOT6L LOC100686484 OSBPL6 PHF5A HS3ST2

Predicted targets, score 90 to 100 (43):
ANKIB1, AP3M1, ARPC5, ASPN, C19H4orf33, CAMK2D, CNOT7, CREBRF, DACT1, DCUN1D4, DTNA, EGFL8, FOXN2, HLF, HSD17B4, KLF3, LAMP2, NLGN1, NLGN4X, NUFIP2, NXPH1, OSGEPL1, OXR1, PCDH9, PIK3CA,
PYCR2, RAB33B, RBM46, RNF38, RO60, RRAGA, SACS, SLC25A32, SLC39A9, SNCA, SNX16, SRSF2, TBX18, TFG, TMEM236, TRA2A, VAPA, ZDHHC20

Transcript models since retired from RefSeq, score 80 or more (219):
XM_003435130 XM_003639977 XM_005615618 XM_005615760 XM_005615881 XM_005615987 XM_005615988 XM_005616083 XM_005617100 XM_005617335 XM_005617424 XM_005618446 XM_005618603 XM_005618848 XM_005619059 XM_005619829 XM_005620334 XM_005622893 XM_005622903 XM_005623576 XM_005623577 XM_005626529 XM_005626679 XM_005626681 XM_005626685
XM_005626687 XM_005626810 XM_005626811 XM_005626812 XM_005626815 XM_005626816 XM_005626866 XM_005627182 XM_005627183 XM_005627184 XM_005627185 XM_005627424 XM_005627425 XM_005627464 XM_005627466 XM_005627647 XM_005627648 XM_005627649 XM_005627650 XM_005627651 XM_005627655 XM_005628183 XM_005628184 XM_005628242 XM_005628243
XM_005628244 XM_005628505 XM_005628506 XM_005629075 XM_005629223 XM_005629425 XM_005630310 XM_005630572 XM_005632425 XM_005632426 XM_005632428 XM_005632429 XM_005635379 XM_005636171 XM_005636918 XM_005636919 XM_005636920 XM_005637140 XM_005637186 XM_005638058 XM_005638156 XM_005638541 XM_005639041 XM_005639115 XM_005639172
XM_005639186 XM_005639187 XM_005639199 XM_005639552 XM_005639553 XM_005639576 XM_005639577 XM_005639578 XM_005639579 XM_005639580 XM_005639671 XM_005639928 XM_005640290 XM_005640396 XM_005641004 XM_005641005 XM_005641006 XM_005641007 XM_005641008 XM_005642335 XM_014106563 XM_014106564 XM_014106768 XM_014106817 XM_014107328
XM_014107392 XM_014107546 XM_014108662 XM_014108739 XM_014108740 XM_014108741 XM_014108743 XM_014109064 XM_014109308 XM_014109359 XM_014109370 XM_014109506 XM_014109507 XM_014109509 XM_014109511 XM_014109679 XM_014109680 XM_014109681 XM_014109682 XM_014109683 XM_014109883 XM_014109920 XM_014109921 XM_014109999 XM_014110282
XM_014110324 XM_014110327 XM_014110383 XM_014110384 XM_014110385 XM_014110604 XM_014110904 XM_014111482 XM_014111708 XM_014111709 XM_014111728 XM_014111729 XM_014111730 XM_014111731 XM_014111732 XM_014111733 XM_014111734 XM_014111735 XM_014111736 XM_014111737 XM_014111738 XM_014111787 XM_014111788 XM_014111863 XM_014111865
XM_014112629 XM_014112768 XM_014113449 XM_014115118 XM_014115263 XM_014115467 XM_014115468 XM_014115469 XM_014115472 XM_014115473 XM_014115474 XM_014115475 XM_014115477 XM_014115479 XM_014115714 XM_014115893 XM_014117327 XM_014117455 XM_014117634 XM_014117797 XM_014117861 XM_014118122 XM_014118510 XM_014118659 XM_014118799
XM_014118800 XM_014118801 XM_014118836 XM_014118936 XM_014119055 XM_014119198 XM_014119203 XM_014119545 XM_014119724 XM_014119725 XM_014121432 XM_014121468 XM_014121469 XM_014122112 XM_014122351 XM_014122434 XM_531658 XM_533013 XM_533391 XM_534245 XM_534599 XM_535758 XM_536371 XM_537211 XM_537589
XM_539059 XM_540138 XM_542300 XM_543825 XM_544134 XM_544407 XM_544702 XM_544740 XM_545076 XM_545211 XM_547512 XM_844926 XM_845216 XM_846157 XM_846405 XM_846478 XM_847779 XM_850141 XM_855849
